Organism: Homo sapiens
Source: Enrichr library Rare Diseases AutoRIF ARCHS4 Predictions
Set type: genes associated with a disease
Resource: https://amp.pharm.mssm.edu/geneshot/

Genes (200):
FAM131B, PRPF19, BCAR1, ABL1, FAIM2, NECTIN1, PPP2R5B, LGI3, ATP1A3, DNM1, YWHAG, PAQR6, ADGRL1, ASPNAT, NFE2L1, HIRA, ARHGAP35, SBF1, CA11, RAP1GAP, MAPRE3, ACAP3, TPPP, SIN3B, PIP5K1C,
MTSS2, PPP1R9B, SNPH, DCTN1, MINK1, GNB1, GPR107, ABCA2, TMEM184B, DGKZ, ITPK1, NACC1, SYNGAP1, SPTBN2, AP2B1, SCAMP5, MAPK8IP1, FAM168B, LYNX1, FBXL19, RUSF1, STX1B, KIF1A, CNTNAP1, MTCH1,
SEC61A1, PRRC2B, FAT2, MAP4, SEPTIN5, GRIN1, NELFB, ATXN2L, NCOR2, AGAP3, ZC3H7B, PHYHIP, STRN4, SCRIB, NDST1, AP3D1, ADORA1, CIC, NDRG2, EIF4H, ADGRB2, CLPTM1, EIF4G1, GANAB, KCNJ9,
KDM5C, MEGF8, TOLLIP, CALM3, GABBR1, TNPO2, HIP1R, GIPC1, FAM168A, AP2M1, PTPA, TBC1D9B, HS6ST1, NCDN, PLEKHB1, MPRIP, EPB41L1, ARHGEF25, BRSK1, TAOK2, BCL2L2, ARHGEF4, SLC25A23, PRR12, CADM4,
PTMS, DNAJB2, SKI, MAPK8IP3, CAMKK2, MLLT1, KLC2, MOGS, LMTK3, DGCR2, EEF2, U2AF2, CADM3, THRA, SCAF1, GDI1, PPFIA3, RP5-1187M17.10, AKT1, AARS1, ATN1, USP5, DYNC1H1, TMEM63B, IGSF8,
PACSIN1, SDF4, NACC2, UPF1, FBXO2, ARF3, GTF3C1, DLG4, SYNGR1, NDFIP1, CAPN1, PDZD4, SPTAN1, NRXN2, PRKCSH, RANGAP1, NEURL4, VAMP2, RIMS3, NDRG4, WBP2, GPRC5B, CLIP2, MTURN, KCNQ2,
CPLX2, PLEKHG5, STMN3, SMG5, PI4KA, BAG6, CDC42BPB, PPP3R1, PNPLA6, TLE5, SREBF2, INTS1, TMEM151B, ADAM11, RALGDS, CEP170B, GIT1, YWHAH, GABRD, ATP13A2, PRRC2A, SYN1, CCAR2, CLSTN3, DIRAS1,
MAP1A, CNOT12, CTIF, BOK, BSG, UBA1, BTBD2, PKD1, KHSRP, DAB2IP, NCS1, HCN2, GNL1, TOM1L2, RNF187, DYNLL2, TRIM28, PRKAR1B, TEF, SPTBN4, TUBB4A, ATXN7L3, KCTD2, DNAJC5, PRNP

Gene list: Myeloid splenomegaly
